Organism: Homo sapiens
Source: Harmonizome dataset GeneRIF Biological Term Annotations
Set type: biological term
Association: gene-biological term associations from literature-supported statements describing functions of genes
Measurement: association by literature curation

Genes (4):
MC4R NEGR1 SH2B1 TMEM18

Set: atp2a1
ATPase, Ca++ transporting, cardiac muscle, fast twitch 1. This gene encodes one of the SERCA Ca(2+)-ATPases, which are intracellular pumps located in the sarcoplasmic or endoplasmic reticula of muscle cells. This enzyme catalyzes the hydrolysis of ATP coupled with the translocation of calcium from the cytosol to the sarcoplasmic reticulum lumen, and is involved in muscular excitation and contraction. Mutations in this gene cause some autosomal recessive forms of Brody disease, characterized by increasing impairment of muscular relaxation during exercise. Alternative splicing results in three transcript variants encoding different isoforms. [provided by RefSeq, Oct 2013] (NCBI Entrez Gene Database, 487)
